# Cocaine-Related Disorders

Organism: Homo sapiens
Source: Harmonizome dataset HuGE Navigator Gene-Phenotype Associations
Set type: phenotype
Association: gene-phenotype associations by automated GWAS curation
Measurement: genetic association by text-mining

Genes (77):
- SNAP25 (synaptosome associated protein 25)
- HTR1B (5-hydroxytryptamine receptor 1B)
- CPLX3 (complexin 3)
- OPRK1 (opioid receptor kappa 1)
- NCAM1 (neural cell adhesion molecule 1)
- NPY1R (neuropeptide Y receptor Y1)
- GABRA2 (gamma-aminobutyric acid type A receptor subunit alpha2)
- SYP (synaptophysin)
- PDYN (prodynorphin)
- SNPH (syntaphilin)
- TPH2 (tryptophan hydroxylase 2)
- POMC (proopiomelanocortin)
- STX1A (syntaxin 1A)
- FAM53B (family with sequence similarity 53 member B)
- WLS (Wnt ligand secretion mediator)
- ANKK1 (ankyrin repeat and kinase domain containing 1)
- MANEA (mannosidase endo-alpha)
- HTR2A (5-hydroxytryptamine receptor 2A)
- CDK1 (cyclin dependent kinase 1)
- PER2 (period circadian regulator 2)
- MAOA (monoamine oxidase A)
- NPY (neuropeptide Y)
- OPRM1 (opioid receptor mu 1)
- DDC (dopa decarboxylase)
- HOMER2 (homer scaffold protein 2)
- DTWD2 (DTW motif tRNA-uridine aminocarboxypropyltransferase 2)
- VAMP2 (vesicle associated membrane protein 2)
- CARTPT (CART prepropeptide)
- CALY (calcyon neuron specific vesicular protein)
- SLC6A3 (solute carrier family 6 member 3)
- VAMP1 (vesicle associated membrane protein 1)
- TACR3 (tachykinin receptor 3)
- CLOCK (clock circadian regulator)
- SLC6A4 (solute carrier family 6 member 4)
- TSPO (translocator protein)
- DRD1 (dopamine receptor D1)
- CPLX2 (complexin 2)
- NCOR2 (nuclear receptor corepressor 2)
- SYT2 (synaptotagmin 2)
- CHRNA6 (cholinergic receptor nicotinic alpha 6 subunit)
- CPLX1 (complexin 1)
- COMT (catechol-O-methyltransferase)
- GRK3 (G protein-coupled receptor kinase 3)
- NSF (N-ethylmaleimide sensitive factor, vesicle fusing ATPase)
- OPRD1 (opioid receptor delta 1)
- TTC12 (tetratricopeptide repeat domain 12)
- CHRNB3 (cholinergic receptor nicotinic beta 3 subunit)
- GSTP1 (glutathione S-transferase pi 1)
- STXBP1 (syntaxin binding protein 1)
- CHRNA5 (cholinergic receptor nicotinic alpha 5 subunit)
- CNR1 (cannabinoid receptor 1)
- SYT1 (synaptotagmin 1)
- SGO1 (shugoshin 1)
- PAWR (pro-apoptotic WT1 regulator)
- HTR3A (5-hydroxytryptamine receptor 3A)
- DBH (dopamine beta-hydroxylase)
- NPY2R (neuropeptide Y receptor Y2)
- BCHE (butyrylcholinesterase)
- ADRA1A (adrenoceptor alpha 1A)
- NAPA (NSF attachment protein alpha)
- RAB3A (RAB3A, member RAS oncogene family)
- HOMER1 (homer scaffold protein 1)
- DRD3 (dopamine receptor D3)
- NPY5R (neuropeptide Y receptor Y5)
- NDST4 (N-deacetylase and N-sulfotransferase 4)
- DRD2 (dopamine receptor D2)
- NCS1 (neuronal calcium sensor 1)
- PER1 (period circadian regulator 1)
- CDNF (cerebral dopamine neurotrophic factor)
- HTR3B (5-hydroxytryptamine receptor 3B)
- KCNB2 (potassium voltage-gated channel subfamily B member 2)
- CPLX4 (complexin 4)
- RGS17 (regulator of G protein signaling 17)
- ARRB2 (arrestin beta 2)
- CHRNB4 (cholinergic receptor nicotinic beta 4 subunit)
- RGS20 (regulator of G protein signaling 20)
- CHRNA3 (cholinergic receptor nicotinic alpha 3 subunit)
